Organism: Bos taurus
Source: Gene Ontology annotations
Aspect: biological process
Evidence codes: IEA electronic annotation

Genes annotated directly (2):
- ABCD3 (ATP binding cassette subfamily D member 3): involved in, IEA
- HACL1 (2-hydroxyacyl-CoA lyase 1): involved in, IEA

GO term: phytanic acid metabolic process
The chemical reactions and pathways involving phytanic acid.
Identifier: GO:1903512
Synonyms: phytanic acid metabolism
Parent terms: is a long-chain fatty acid metabolic process; is a methyl-branched fatty acid metabolic process
